# ANKZF1 (ankyrin repeat and zinc finger peptidyl tRNA hydrolase 1)

Organism: Homo sapiens
Source: ChEA3, ARCHS4 co-expression library
Content: the 300 genes whose expression follows the factor's most closely across public RNA-seq samples

Co-expressed genes (300):
ZRSR2P1, PIKFYVE, ZNF564, STK38, DYNLL1P4, SAMD9, ZNF184, L3MBTL3, ARHGEF1, MLLT6, AP1G2, TMC8, ACAP1, LENG8, PSD4, CCDC88B, EVL, AKNA, TMC6, NLRP1, ARHGAP45, RNF166, TBC1D10C, PFKFB4, WASH6P,
HSPA8P15, GIGYF1, FAM193B, ZAP70, JMJD7-PLA2G4B, CYTH1, PRKD2, NLRC3, CD5, NSUN5P1, RASAL3, CD37, RASGRP2, CDK5RAP3, CCDC88C, BTN3A1, ABCA7, HCLS1, PIK3CD, CARMIL2, SRSF5, TCF7, CD6, TBC1D17, ITK,
EEF1DP4, LIMD2, AHSA2P, CCNL2, SYTL1, DEF6, ARHGAP4, ARHGAP30, TUBGCP6, FMNL1, TXNIP, GRK2, MYO1G, IL16, CORO1A, PGGHG, CYFIP2, CD7, ITGAL, CARD11, ATG16L2, FGD3, SUN2, TMEM63A, NOP53,
INPP5D, ZNF276, FCMR, TYK2, RPL21P103, HLA-E, STAT6, LRCH4, WASH7P, PCMTD1P3, GOLGA8B, CD247, MOB3A, SIPA1, AGK, MAN2C1, TRABD, SFI1, LY9, DENND1C, RNF44, CLASRP, SAP25, PILRB, SIGIRR,
RGL2, STK4, SLC12A9, PTPRC, GOLGA8A, ARHGAP27, NBEAL2, SNRNP70, TRAF3IP3, MAP4K1, IL4R, TRAV38-2DV8, PLCG1, PTK2B, ADGRE5, GPSM3, ZSCAN16, CD3E, CLEC2D, P2RY8, NPIPA1, IKZF1, FCHO1, CDK10, ICAM3,
DNM2, COTL1P2, PTAR1, TTLL3, JAML, STK10, WAS, ZC3H12D, LUC7L, ZNF76, ETS1, DOCK8, YPEL3, RCSD1, PARVG, NLRC5, WASH2P, ANKRD13D, SASH3, LSP1, TMEM259, RASSF5, ATF6B, EML3, STAT5B,
TNP2, SIT1, IKBKB, SH2B1, TUBB6, WASH3P, RBL2, TAGAP, GNG12, PSTPIP1, GMIP, PHF1, SLC35E2B, PLCB2, DCAF8, ARRB2, SMAP2, KLF2, JAK3, ANO9, GGA2, NIBAN3, SPOCK2, GVINP1, CCDC57,
PLA2G6, PBX2, CRTC2, CORO7, TNFRSF14, IL2RB, TNFRSF25, SUGP2, TLE5, KIF21B, MIB2, TRBC1, ENGASE, PBXIP1, PCED1B, LY6G5B, FAM78A, RAC2, IRF3, KDM2A, HEXD, TEPSIN, BTN3A3, RPL21P47, AKAP17A,
CD63, SEMA4D, USP20, SEC31B, TRABD2A, MICAL1, DENND4B, STARD5, RABL2B, DIP2A, NKTR, TRIM22, CIRBP, SEPTIN1, PLEKHM1P1, RGS14, ADCY7, FNBP1, DSTN, RPL23AP20, HDAC10, LDLRAP1, CALCOCO1, DPEP2, SRRM2,
RASGRP4, ANXA5, HDAC7, RHOT2, RBM33, ZNF101, RAN, SPSB3, CLIC4, DGKD, BLK, CLK3, RIPOR2, SELL, IRF9, S1PR4, MYO1F, ADAM8, TBC1D27P, CYTH4, FYN, KLHDC4, C5AR2, HEMK1, RBM5,
PITPNM1, LMBR1L, IL7R, ZNF692, HLA-B, UNC13D, TRAJ36, DDX17, PCSK7, TSLIG3C, ABTB1, NFATC2IP, CSK, NLRP12, ABHD17A, NME1, MEFV, TCF25, CUL9, MAPK8IP3, RXRB, TTC13, TRBV29-1, RABEP2, DNHD1,
ATM, PACS1, LIME1, TCIRG1, ACIN1, BCDIN3D, HLA-A, RSRP1, GMPR2, SELPLG, TXN, RALGDS, KDM3A, WASHC1, LAT, PRDX3, IFFO1, NUP210, HIGD1A, SH2D2A, ADAM9, OGT, LCP1, ELOCP21, RHBG
